Organism: Homo sapiens
Source: Harmonizome dataset COSMIC Cell Line Gene CNV Profiles
Set type: cell line
Association: gene-cell line associations by copy number variation of gene across cell lines
Measurement: copy number variation by microarray

High copy number (171):
G0S2, RBBP5, PM20D1, PLXNA2, USH2A, KCTD3, TRAF3IP3, TIMM17A, TMEM81, ASCL5, KCNH1, IRF6, MIR205HG, LAD1, SMYD2, RPS6KC1, ANGEL2, IPO9, SERTAD4, MYBPH, LOC148696, UTP25, CD34, IGFN1, CDK18,
LOC284578, MIR205, TNNI1, PKP1, TNNT2, DSTYK, ELK4, LOC148709, SLC26A9, NUAK2, CSRP1, SERTAD4-AS1, VASH2, ELF3, RUMY1, LEMD1, CAMK1G, CNTN2, CYB5R1, LINC00538, LEMD1-AS1, FLVCR1, ADIPOR1, MIR135B, HSD11B1,
SLC60A1, KLHDC8A, SYT14, SLC41A1, CHI3L1, TATDN3, KLHL12, PPFIA4, GPATCH2, C1orf74, LOC284581, BATF3, PROX1, NUCKS1, LAMB3, SPATA17, MIR4260, MYOG, TMEM183A, RABIF, LINC00210, ADORA1, KIF21B, NSL1, KCNK2,
PHLDA3, HHAT, RNPEP, SLC45A3, TMEM9, TMCC2, RPS10P7, FLVCR1-DT, LMOD1, CACNA1S, SHISA4, GARIN4, AVPR1B, CD46, YOD1, C1orf116, RCOR3, PIGR, SRGAP2, ARL8A, FCAMR, EIF2D, PPP2R5A, GPR37L1, ESRRG,
IKBKE, FCMR, SLC30A1, BTG2, PACC1, NEK2, IL24, C4BPA, C4BPB, PTPN7, PPP1R12B, SRGAP2C, DYRK3, CD55, CR1L, IL10, SYT2, RHEX, IL20, INAVA, CTSE, CHIT1, MAPKAPK2, MIR29C, IL19,
PFKFB2, CENPF, KDM5B, CR2, CR1, NENF, LPGAT1, SNORA16B, ATF3, RASSF5, MIR3122, UBE2T, INTS7, FMOD, REN, LRRN2, LGR6, MDM4, KISS1, NFASC, LINC00628, ETNK2, PPP1R15B, PTPRVP, DTL,
PIK3C2B, GOLT1A, PLEKHA6, ZC3H11A, SNORA77, SNRPE, OPTC, LAX1, ZBED6, LINC00303, SOX13, LINC00260, PRELP, ATP2B4, PTPN14, NAV1, MIR1231, MIR5191, LINC00467, TRAF5, RD3

Low copy number (8):
- TRAV20 (T cell receptor alpha variable 20)
- TRD (T cell receptor delta locus)
- TRA (T cell receptor alpha locus)
- TRGC2 (T cell receptor gamma constant 2)
- TRAC (T cell receptor alpha constant)
- TRDC (T cell receptor delta constant)
- TARP (TCR gamma alternate reading frame protein)
- STS (steroid sulfatase)

Set: SUP-M2
Human anaplastic large cell lymphoma (ALCL) cell line; derived from the cerebrospinal fluid of a 5-year-old girl with refractory malignant histiocytosis. (BRENDA Tissue and Enzyme Source Ontology, BTO_0004775)
